Gene list: Exfoliative Dermatitis
Species: Homo sapiens
Database: Enrichr library GeDiPNet 2023
Set type: genes associated with a disease
Resource: http://gedipnet.bicnirrh.res.in/

Genes (39):
- ABCA12 (ATP binding cassette subfamily A member 12)
- ADA (adenosine deaminase)
- ADAM17 (ADAM metallopeptidase domain 17)
- ALOX12B (arachidonate 12-lipoxygenase, 12R type)
- ALOXE3 (arachidonate epidermal lipoxygenase 3)
- CARD14 (caspase recruitment domain family member 14)
- CD247 (CD247 molecule)
- CD28 (CD28 molecule)
- CD3D (CD3 delta subunit of T-cell receptor complex)
- CD3E (CD3 epsilon subunit of T-cell receptor complex)
- CERS3 (ceramide synthase 3)
- CHD7 (chromodomain helicase DNA binding protein 7)
- CTLA4 (cytotoxic T-lymphocyte associated protein 4)
- CYP4F22 (cytochrome P450 family 4 subfamily F member 22)
- DCLRE1C (DNA cross-link repair 1C)
- DSG1 (desmoglein 1)
- EBP (EBP cholestenol delta-isomerase)
- ERCC2 (ERCC excision repair 2, TFIIH core complex helicase subunit)
- GJB2 (gap junction protein beta 2)
- GTF2H5 (general transcription factor IIH subunit 5)
- IL2RG (interleukin 2 receptor subunit gamma)
- IL7R (interleukin 7 receptor)
- KIT (KIT proto-oncogene, receptor tyrosine kinase)
- KRT1 (keratin 1)
- KRT10 (keratin 10)
- LIG4 (DNA ligase 4)
- LIPN (lipase family member N)
- MBTPS2 (membrane bound transcription factor peptidase, site 2)
- MPDU1 (mannose-P-dolichol utilization defect 1)
- NIPAL4 (NIPA like domain containing 4)
- PNPLA1 (patatin like domain 1, omega-hydroxyceramide transacylase)
- RAG1 (recombination activating 1)
- RAG2 (recombination activating 2)
- RMRP (RNA component of mitochondrial RNA processing endoribonuclease)
- SDR9C7 (short chain dehydrogenase/reductase family 9C member 7)
- SPINK5 (serine peptidase inhibitor Kazal type 5)
- SULT2B1 (sulfotransferase family 2B member 1)
- TGM1 (transglutaminase 1)
- TNFRSF1B (TNF receptor superfamily member 1B)
